Organism: Candida albicans SC5314
Source: Gene Ontology annotations
Aspect: biological process
Evidence codes: IBA biological aspect of ancestor

Genes annotated directly (1):
- URA6 (bifunctional uridylate/adenylate kinase): involved in, IBA

GO term: CDP biosynthetic process
The chemical reactions and pathways resulting in the formation of CDP, cytidine (5'-)diphosphate.
Identifier: GO:0046705
Synonyms: CDP anabolism; CDP biosynthesis; CDP formation; CDP synthesis
Parent terms: is a pyrimidine ribonucleoside diphosphate biosynthetic process; is a pyrimidine ribonucleotide biosynthetic process; is a CDP metabolic process
